Organism: Homo sapiens
Source: Enrichr library Rare Diseases GeneRIF Gene Lists
Set type: genes associated with a disease
Resource: https://www.ncbi.nlm.nih.gov/gene/about-generif

Genes (123):
ABCB1, ABCD1, ADAMDEC1, ADAMTS13, ANO6, C5, CCL3L1, CCL5, CCN2, CCND1, CCR2, CCR5, CD209, CD55, CD59, CFI, CFTR, CLEC1B, COL2A1, CPB2, CPLX1, CTLA4, CX3CR1, CXCL12, CXCR4,
CYP2C9, DIAPH1, F10, F11, F12, F13A1, F13B, F2, F2R, F3, F5, F7, F8, F9, FCGR2A, FCN1, FGA, FGB, FGG, FOXP3, GAA, GP1BA, GP1BB, HBB, HLA-A,
HLA-B, HLA-C, HLA-DPB1, HLA-DQB1, HLA-DRB1, HMOX1, HPS6, IDO1, IFNA1, IFNG, IFNL3, IFNL4, IL10, IL18, IL1B, IL4, IRF5, ITGB2, ITGB3, JAK2, KIAA0319L, LDLR, LGALS1, LGALS3, LMAN1,
LMAN1L, LPA, LRP1, LRPAP1, MCFD2, MIR122, MIR1246, MIR125A, MIR128-1, MRC1, MTHFR, NR1H4, ONECUT1, ONECUT2, P2RY12, PF4, POLR1H, PROC, PROCR, PROS1, PROZ, PTGS1, PTPN22, RP2, RUNX1,
SEC23B, SERPINA10, SERPINC1, SERPINE1, SERPINF2, SNCA, SOX3, SRC, STX5, TBP, TFPI, TGFB1, THBD, TMLHE, TNF, TNFRSF11A, TNFRSF11B, TNFSF11, TNFSF13B, VEGFA, VKORC1, VWF, ZAP70

Gene list: Hemophilia
